# MP:0008069 abnormal joint mobility

Organism: Mus musculus
Source: Enrichr library MGI Mammalian Phenotype 2017
Set type: genes associated with a phenotype

Genes (11):
Acvr1 Adgrg6 Col11a1 Col2a1 Enpp1 Flnb Il6st Lpin1 Meox2 Ccn3 Slc27a4
